# Familial hypopituitarism

Organism: Homo sapiens
Source: Enrichr library Rare Diseases AutoRIF ARCHS4 Predictions
Set type: genes associated with a disease
Resource: https://amp.pharm.mssm.edu/geneshot/

Genes (200):
A1CF, AADAC, ABCB11, ABCB4, ABCC6, ABCG8, ACOT12, ACOX2, ACSM2A, ACSM2B, ACSM5, ADH1A, ADH1C, ADH4, ADH6, AFM, AGT, AGXT, AGXT2, AKR1C4, ALB, ALDH4A1, AMBP, ANG, ANGPTL3,
AOX1, APCS, APOA5, APOC1, APOC2, APOC3, APOC4, APOC4-APOC2, APOF, APOH, ARG1, ARHGEF10L, ARHGEF11, ASGR1, ASGR2, ASL, BAAT, BHMT, BHMT2, C1RL, C1S, C2, C3, C3P1, C4A,
C4B, C4BPA, C5, C6, C8A, C8B, C9, CES1, CFB, CFHR1, CFHR2, CFHR3, CFHR4, CFHR5, CFI, CPB2, CPN2, CYP2A6, CYP2C18, CYP2C8, CYP2C9, CYP2D6, CYP2E1, CYP4A11, CYP4A22,
CYP4F2, CYP4F3, CYP8B1, DPYS, EHHADH, EPHX1, F10, F11, F12, F13B, F2, F5, F7, F9, FETUB, FGA, FGB, FGG, FGL1, FMO3, FMO5, FTCD, G6PC1, GAA, GBP7,
GC, GCGR, GCKR, GJB1, GLYAT, GLYATL1, GLYCTK, GNMT, GRINA, GYS2, H6PD, HABP2, HAO1, HAO2, HGD, HGFAC, HNF4A, HP, HPD, HPN, HPR, HPX, HRG, HSD17B6, IL13RA1,
INHBC, ITIH1, ITIH3, ITIH4, KNG1, LPA, LRG1, LRP10, MASP2, MAT1A, MBL2, MLXIPL, MST1, MST1P2, MTARC2, MTND4P20, NAT2, NR1H4, NR1I2, NUCB1, ORM1, ORM2, OTC, PAH, PCK2,
PGLYRP2, PIPOX, PLG, PLGLB2, PON1, POR, PROC, PRODH2, RBP4, RGN, RP4-608O15.3, RP5-966M1.6, RXRA, SAA4, SARDH, SDS, SEC16B, SERPINA1, SERPINA10, SERPINA11, SERPINA4, SERPINA7, SERPINC1, SERPIND1, SERPINF2,
SERPING1, SLC10A1, SLC22A1, SLC22A7, SLC25A47, SLC28A1, SLC2A2, SLC38A3, SLCO1B1, TAT, TDO2, TF, TM4SF5, TMEM127, TMEM176A, TMEM176B, TMPRSS6, TMT1A, UGT1A4, UGT2B10, UGT2B15, UGT2B4, UGT2B7, UROC1, VTN
